Organism: Canis lupus familiaris
Source: Gene Ontology annotations
Aspect: molecular function
Evidence codes: IBA biological aspect of ancestor; IEA electronic annotation

Genes annotated directly (4):
- NSD1 (nuclear receptor binding SET domain protein 1): enables, IEA
- NSD2 (nuclear receptor binding SET domain protein 2): enables, IEA
- SETMAR (SET domain without mariner transposase fusion): enables, IEA
- SMYD3 (SET and MYND domain containing 3): enables, IBA; IEA

GO term: histone H3K36 dimethyltransferase activity
Catalysis of the reaction: L-lysyl36-[histone H3] + 2 S-adenosyl-L-methionine = 2 H+ + N6,N6-dimethyl-L-lysyl36-[histone H3] + 2 S-adenosyl-L-homocysteine. This reaction is the successive addition of two methyl groups to the lysine residue at position 36 of histone H3, producing histone H3K36me2.
Identifier: GO:0140954
Synonyms: histone H3K36 dimethylase activity; histone H3K36 mono/dimethylase activity; histone lysine N-dimethyltransferase activity (H3-K36 specific)
Parent terms: is a histone H3K36 methyltransferase activity
